Transcription factor: SREBF2 (sterol regulatory element binding transcription factor 2)
Species: Homo sapiens
Database: ChEA3, Enrichr query co-occurrence library
Content: the 300 genes that most often appear with the factor in gene lists submitted for enrichment analysis

Co-occurring genes (298):
LDLR, NCOA3, FASN, INSIG1, HMGCS1, PXDN, BHLHE40, SREBF1, DHCR24, EGR1, SQLE, FDFT1, MSMO1, HMGCR, FADS1, FADS2, DDR2, JUN, PRKCSH, LRIG1, DHCR7, TRAF3, FOS, CDKN1A, PDPK1,
ITM2C, HOOK2, MRTFA, DPYSL2, HHAT, FDPS, CTDSP2, DDIT4, JUND, SOAT2, IDI1, NCOR2, MYC, STAT3, PRNP, CCND1, SMAD3, LSS, ACLY, JUNB, CYP51A1, FLNB, MYH9, DNPEP, TUBB2A,
FOSL2, PKN1, C1D, ACTB, JUP, DUSP12, HOOK1, PKM, SLC22A5, CELSR1, MLF2, VEGFA, ZFP36L1, AHNAK, AURKB, TTYH3, SLC7A5, KLF6, GNPDA1, MTCH1, MVD, FANCA, TXNIP, PTPRF, EP300,
LDHA, MEF2D, PLEC, APP, NR4A1, SOX4, SRCAP, HMGA1, NDRG1, ATP2A2, PIK3R1, PTP4A3, BTG2, TUBA1A, DUSP6, ACTN1, NFIC, SQSTM1, ID2, ZMIZ1, SLC2A1, IGF1R, STARD4, LMNA, ATF3,
FN1, STAT1, MELTF, THBS1, HSPA8, DDOST, CCND2, ABCA1, XBP1P1, RARA, CTNNB1, IRS2, VIM, POLR2A, ID3, EEF2, HSPA5, CD9, LGALS1, HIF1A, ATF4, ETS1, SMARCA4, CKB, CEBPB,
WNK1, GRN, FLNA, P4HB, FSCN1, ATP1A1, FOXO3, PITRM1, SCARB1, EPAS1, TCF7L2, DLEC1, SLC6A6, CD44, POLR1G, ALDOA, ETS2, PGAP3, KLF13, ACTN4, ARID1A, YWHAZ, TNS1, SP1, ENO1,
APOE, NR3C1, HSP90AB1, PLPPR3, NPPC, NOTCH1, MKNK2, ACTG1, PRRC2B, E2F1, SOX9, KLF4, TCF7L1, ANXA2, SGK1, TPM1, CHD3, SPTAN1, HSPG2, BCL6, KDM6B, CREBBP, SORT1, HSPB1, YWHAG,
TSC22D3, TSC22D1, TOP2A, RUNX1, BTG1, GSE1, FOXO1, NFKBIA, HIPK2, MRPS7, CLU, ELOVL6, EPRS1, CALR, ZFP36L2, SOCS3, IRF1, FTH1, GLUL, IDH1, SPTBN1, GNAS, UBC, TFRC, ZBTB7A,
LPIN1, FOXP1, ITPR1, NFE2L1, TIMP2, ITGA6, CYFIP2, HSP90AA1, RELA, PTK2B, SLC3A2, ACSS2, ZMYND8, CLSTN1, EGFR, MFGE8, PTPRS, ID1, PRRC2A, PLXNB2, MIDN, GATD3, TAGLN2, MCL1, GSN,
ZFHX3, SERPINB8, SRRM2, PLPP3, ACSL3, EIF4G1, NEDD4L, EHD1, ETV5, ZYX, GNAI2, LAMC1, PIGU, NFKB1, RTN4, PABPC1, CHD6, GAPDH, ACACA, TUBA1B, POLR2D, CHEK2, ALCAM, ALDOC, EZR,
PLXND1, NAPSA, THRA, GDF15, NFIX, RHOB, RRM2, MRPS12, DNMT1, LASP1, KHSRP, SLC25A1, NCOR1, SMIM29, ANK1, SORL1, TP53, SC5D, JAG1, SH3PXD2A, NFKB2, MTSS1, AACS, EEF1A1, EFNA2,
ARID5B, AKT1, KIF1B, ZFP36, CADM1, LMNB1, SULF2, CANX, SLC18A1, ATP2B4, SDC4, SLC7A1, MAPK3, APLP2, NHERF1, COL4A2, CITED2, PTBP1, PLD3, MYBL2, SLC1A5, LGALS3BP, SLC38A2
